Organism: Mus musculus
Source: miEAA, GO Annotations indirect mature

microRNAs (15):
mmu-miR-10a-5p, mmu-miR-10b-5p, mmu-miR-1199-5p, mmu-miR-1224-5p, mmu-miR-129-5p, mmu-miR-1903, mmu-miR-298-5p, mmu-miR-3062-5p, mmu-miR-3072-3p, mmu-miR-3082-5p, mmu-miR-339-5p, mmu-miR-5101, mmu-miR-706, mmu-miR-709, mmu-miR-876-5p

microRNA set: 4-alpha-glucanotransferase activity (GO:0004134)
